Organism: Rattus norvegicus
Source: Gene Ontology annotations
Aspect: biological process
Evidence codes: ISS sequence or structural similarity

Genes annotated directly (1):
- Svbp (small vasohibin binding protein): involved in, ISS

GO term: regulation of metallopeptidase activity
Any process that modulates the frequency, rate or extent of metallopeptidase activity.
Identifier: GO:1905048
Parent terms: is a regulation of peptidase activity
